NEK11
Homo sapiens, Harmonizome dataset Kinase Library Serine Threonine Kinome Atlas

NIMA-related kinase 11. This gene encodes a member of the never in mitosis gene A family of kinases. The encoded protein localizes to the nucleoli, and may function with NEK2A in the S-phase checkpoint. The encoded protein appears to play roles in DNA replication and response to genotoxic stress. Alternatively spliced transcript variants have been described.[provided by RefSeq, Mar 2009] (NCBI Entrez Gene Database, 79858)

Set type: kinase
Association: substrate-kinase associations from high-thorughput phosphoproteomics data
Measurement: protein phosphorylation by PSPA

Genes (100):
- ALYREF (Aly/REF export factor)
- CYP2E1 (cytochrome P450 family 2 subfamily E member 1)
- JUND (JunD proto-oncogene, AP-1 transcription factor subunit)
- ACTG1 (actin gamma 1)
- ACTG2 (actin gamma 2, smooth muscle)
- EGFR (epidermal growth factor receptor)
- GCLM (glutamate-cysteine ligase modifier subunit)
- KHDRBS1 (KH RNA binding domain containing, signal transduction associated 1)
- CISD2 (CDGSH iron sulfur domain 2)
- EIF2AK2 (eukaryotic translation initiation factor 2 alpha kinase 2)
- PIGB (phosphatidylinositol glycan anchor biosynthesis class B)
- EHD2 (EH domain containing 2)
- EHD4 (EH domain containing 4)
- PKP1 (plakophilin 1)
- CCDC85C (coiled-coil domain containing 85C)
- RAF1 (Raf-1 proto-oncogene, serine/threonine kinase)
- TTN (titin)
- LRCH2 (leucine rich repeats and calponin homology domain containing 2)
- KCNJ1 (potassium inwardly rectifying channel subfamily J member 1)
- RIPOR3 (RIPOR family member 3)
- VDR (vitamin D receptor)
- UTP15 (UTP15 small subunit processome component)
- C11orf52 (chromosome 11 open reading frame 52)
- HUWE1 (HECT, UBA and WWE domain containing E3 ubiquitin protein ligase 1)
- ERBB2 (erb-b2 receptor tyrosine kinase 2)
- ERBB4 (erb-b2 receptor tyrosine kinase 4)
- AATF (apoptosis antagonizing transcription factor)
- ANO6 (anoctamin 6)
- ACTA2 (actin alpha 2, smooth muscle)
- MYH2 (myosin heavy chain 2)
- MYH1 (myosin heavy chain 1)
- PRRC2C (proline rich coiled-coil 2C)
- PHIP (PHIP subunit of CUL4-Ring ligase complex)
- PARVB (parvin beta)
- SUCLG1 (succinate-CoA ligase GDP/ADP-forming subunit alpha)
- GIPC1 (GIPC PDZ domain containing family member 1)
- FRMD4B (FERM domain containing 4B)
- TTC7A (tetratricopeptide repeat domain 7A)
- PDPK1 (3-phosphoinositide dependent protein kinase 1)
- ACTA1 (actin alpha 1, skeletal muscle)
- EEF2K (eukaryotic elongation factor 2 kinase)
- ZNF638 (zinc finger protein 638)
- S1PR1 (sphingosine-1-phosphate receptor 1)
- PRKCA (protein kinase C alpha)
- SYK (spleen associated tyrosine kinase)
- ILK (integrin linked kinase)
- MYH13 (myosin heavy chain 13)
- MOB3A (MOB kinase activator 3A)
- STK26 (serine/threonine kinase 26)
- ACAP1 (ArfGAP with coiled-coil, ankyrin repeat and PH domains 1)
- LPAR1 (lysophosphatidic acid receptor 1)
- HNRNPL (heterogeneous nuclear ribonucleoprotein L)
- PPHLN1 (periphilin 1)
- INF2 (inverted formin 2)
- DOCK10 (dedicator of cytokinesis 10)
- ABL2 (ABL proto-oncogene 2, non-receptor tyrosine kinase)
- BAIAP2L1 (BAR/IMD domain containing adaptor protein 2 like 1)
- ACTC1 (actin alpha cardiac muscle 1)
- RACK1 (receptor for activated C kinase 1)
- DAPK3 (death associated protein kinase 3)
- ULK3 (unc-51 like kinase 3)
- MOB1B (MOB kinase activator 1B)
- MOB1A (MOB kinase activator 1A)
- FRYL (FRY like transcription coactivator)
- GSDME (gasdermin E)
- ADAM10 (ADAM metallopeptidase domain 10)
- ADCY5 (adenylate cyclase 5)
- ADCY2 (adenylate cyclase 2)
- CYFIP1 (cytoplasmic FMR1 interacting protein 1)
- ABLIM1 (actin binding LIM protein 1)
- TPD52L2 (TPD52 like 2)
- WDR11 (WD repeat domain 11)
- NHSL3 (NHS like 3)
- AGMO (alkylglycerol monooxygenase)
- MAP3K11 (mitogen-activated protein kinase kinase kinase 11)
- NOP2 (NOP2 nucleolar protein)
- BRAF (B-Raf proto-oncogene, serine/threonine kinase)
- ANK2 (ankyrin 2)
- UBASH3B (ubiquitin associated and SH3 domain containing B)
- VCP (valosin containing protein)
- TERF1 (telomeric repeat binding factor 1)
- ARPC4-TTLL3 (ARPC4-TTLL3 readthrough)
- SLC44A2 (solute carrier family 44 member 2 (CTL2 blood group))
- ATP8B1 (ATPase phospholipid transporting 8B1)
- SENP3 (SUMO specific peptidase 3)
- IRS1 (insulin receptor substrate 1)
- ANXA2 (annexin A2)
- ADRA1D (adrenoceptor alpha 1D)
- DLG1 (discs large MAGUK scaffold protein 1)
- LIG3 (DNA ligase 3)
- KIF4A (kinesin family member 4A)
- F2R (coagulation factor II thrombin receptor)
- JPH1 (junctophilin 1)
- ACTB (actin beta)
- BLVRA (biliverdin reductase A)
- JUP (junction plakoglobin)
- UTP25 (UTP25 small subunit processome component)
- LIMK2 (LIM domain kinase 2)
- MYG1 (MYG1 exonuclease)
- HAUS8 (HAUS augmin like complex subunit 8)
